ACVR2B-AS1
Homo sapiens, Enrichr library lncHUB lncRNA Co-Expression

Set type: genes whose expression correlates most with the named gene across public RNA-seq samples
Resource: https://amp.pharm.mssm.edu/lnchub/

Genes (100):
ZMYM3, TP53TG3D, HTD2, IP6K1, USP51, EPM2AIP1, SIX5, CUL7, ZNF777, ARIH2OS, SOX12, ISYNA1, H2AC25, TMEM42, ZNF837, IRF2BPL, PARS2, ZNF599, USP19, DHX30, ZNF503, GMPR, THNSL1, DALRD3, WDR48,
ZNF747, SAMD10, RNF123, KDM4D, KLHL14, ABHD14B, TADA3, TIGD6, STKLD1, RNF5, DET1, SCMH1, ZNF174, MOSPD3, RPL29, ZBED11, PIGP, HOXD3, RERE, PKN1, C11orf71, ZNF610, EIF1B, RPL14, BCAM,
ATPAF1, NECAB3, ACVR2B, FHIT, WDR5B, DNAJC30, PTPN23, FUZ, TEX264, SLC25A38, FAM218A, CUTA, SLC41A3, OXSM, CTSF, FAM86B2, NCKIPSD, IMPDH2, ZNF414, CRTAP, HOXD4, IMMP2L, MTFR1L, NAA80, COQ7,
JAGN1, WT1, C8orf82, LYSET, TMEM115, CCDC71, ZNF362, RPP14, ZMYND12, PCIF1, DYRK1B, EMX2, NDUFAF3, DNAJC4, LEKR1, FBXO21, ZNF358, RPL15, PRRT3, FMC1, SLC27A1, AGBL5, INCA1, CHCHD3, RPL32
